# MCRS1

Organism: Homo sapiens
Source: miEAA, NPInter mature

microRNAs (14):
hsa-miR-503-3p hsa-miR-362-5p hsa-miR-16-1-3p hsa-miR-185-3p hsa-miR-96-5p hsa-miR-497-3p hsa-miR-424-5p hsa-miR-212-5p hsa-miR-324-3p hsa-miR-15b-5p hsa-miR-193b-3p hsa-miR-326 hsa-miR-1249-3p hsa-miR-195-3p
